# box C/D methylation guide snoRNP complex

Organism: Gallus gallus
Source: Gene Ontology annotations
Aspect: cellular component
Evidence codes: IBA biological aspect of ancestor; IEA electronic annotation

A ribonucleoprotein complex containing a box C/D type RNA that is capable of ribose-2'-O-methylation of target RNAs. Box C/D type RNAs are widespread in eukaryotes and in Archaea, suggesting that an RNA-based guide mechanism for directing specific RNA 2'-O-ribose methylations was present in the common ancestor of Archaea and Eukarya.

Genes annotated directly (3):
- NOP56 (NOP56 ribonucleoprotein): part of, IEA; IBA
- NOP58 (NOP58 ribonucleoprotein): part of, IEA; IBA
- RRP9 (ribosomal RNA processing 9, U3 small nucleolar RNA binding protein): part of, IEA

Identifier: GO:0031428
Synonyms: box C/D snoRNP ribose 2'-O methylase complex
Parent terms: is a box C/D RNP complex
